Organism: Caenorhabditis elegans
Source: Alliance of Genome Resources curated wild-type expression

Genes expressed here (3):
- ahr-1 (Aryl hydrocarbon receptor protein 1): (Nematoda Life Stage, in situ reporter) PMID:15136141
- lin-17 (Frizzled-4): (Nematoda Life Stage, in situ reporter) PMID:16631156
- psa-3 (Transcriptional coregulator psa-3): (Nematoda Life Stage, in situ reporter) PMID:16824957

Structure: TR.pa
cell, which is the anterior descendent of TR.p.
Identifier: WBbt:0007007
Parent terms: is a post-embryonic cell
